GO term: iron-sulfur transferase activity
Species: Nakaseomyces glabratus CBS 138
Database: Gene Ontology annotations
Description: Catalysis of the transfer of a iron-sulfur cluster from one compound (donor) to another (acceptor).
Identifier: GO:0036455
Synonyms: Fe-S transferase activity
Parent terms: is a transferase activity, transferring sulphur-containing groups
Aspect: molecular function
Evidence codes: IEA electronic annotation

Genes annotated directly (1):
- CAGL0G03905g: enables, IEA
